Relations of Homo sapiens ERO1A in curated interaction databases, through Pathway Commons

ERO1A interacts with ACLY (BioGRID) [PMID 35831314]; AGR2 (BioGRID) [PMID 31436131]; AHCY (BioGRID) [PMID 35831314]; AKT2 (BioGRID) [PMID 35831314]; AP2A1 (BioGRID) [PMID 35831314]; APPBP2 (IntAct/BioGRID) [PMID 25416956]; ATF2 (BIND/IntAct/BioGRID) [PMID 15546613, 22304920]; AXL (IntAct/BioGRID) [PMID 35384245]; BIRC3 (BioGRID) [PMID 30948266]; BPIFA1 (BioGRID) [PMID 33961781]; BPIFB1 (BioGRID) [PMID 33961781]; CALR3 (BioGRID) [PMID 31056421, 34079125]; CALU (BioGRID) [PMID 34079125]; CAP1 (BioGRID) [PMID 35831314]; CAPN1 (BioGRID) [PMID 35831314]; CBS (BioGRID) [PMID 22863883]; CCNF (BioGRID) [PMID 36114006]; CFTR (IntAct) [PMID 36012204]; COL1A1 (IntAct) [PMID 26848503]; COPS5 (BioGRID) [PMID 31950832]; CTSB (BioGRID) [PMID 34709727]; CTSS (BioGRID) [PMID 34709727]; CUL5 (BioGRID) [PMID 35831314]; CUL7 (BioGRID) [PMID 31343991]; DBNL (BioGRID) [PMID 22863883].
ERO1A interacts with DDX5 (BioGRID) [PMID 22863883]; DEFA1 (BioGRID) [PMID 33961781]; DEFA1B (BioGRID) [PMID 33961781]; DNAJB11 (BioGRID) [PMID 33957083]; DNAJC10 (BioGRID) [PMID 33957083]; DNAJC3 (BioGRID) [PMID 33957083]; DNAJC30 (BioGRID) [PMID 33957083]; DPP4 (BioGRID) [PMID 34709727]; DPYSL2 (BioGRID) [PMID 35831314]; E2F1 (BIND) [PMID 11799067, 15706352, 15731768]; E2F2 (BIND) [PMID 15706352]; E2F3 (BIND) [PMID 15706352]; E2F4 (BIND) [PMID 11799067, 15525513, 15706352, 15782160]; EBF1 (IntAct/BioGRID) [PMID 27107012]; EIF4A1 (BioGRID) [PMID 35831314]; ELK4 (BIND) [PMID 9130707]; EPHA10 (IntAct/BioGRID) [PMID 35384245]; EPRS1 (BioGRID) [PMID 35831314]; ERO1B (IntAct/BioGRID) [PMID 26186194, 28514442, 33961781]; ERP44 (BioGRID) [PMID 11847130, 33961781, 36427672]; EZH2 (BioGRID) [PMID 36517590]; FAM20C (BioGRID) [PMID 32149426]; FBXO6 (IntAct/BioGRID) [PMID 22268729, 30833792]; FSCN1 (BioGRID) [PMID 31298480]; G6PD (BioGRID) [PMID 35831314].
ERO1A interacts with GPS1 (BioGRID) [PMID 35831314]; GPX7 (BioGRID) [PMID 21215271]; GPX8 (BioGRID) [PMID 21215271]; GRSF1 (BioGRID) [PMID 32645484]; H2AX (IntAct/BioGRID) [PMID 20000738]; HNF4A (BIND) [PMID 14988562]; HNRNPA2B1 (BioGRID) [PMID 35831314]; HNRNPH1 (BioGRID) [PMID 35831314]; HNRNPH2 (BioGRID) [PMID 35831314]; HSP90AB1 (BioGRID) [PMID 35831314]; HSPA1A (BioGRID) [PMID 32687490]; HSPA1B (BioGRID) [PMID 32687490]; HSPA5 (BioGRID) [PMID 33957083]; HSPA7 (BioGRID) [PMID 32687490]; HSPA8 (BioGRID) [PMID 32687490]; HSPBP1 (BioGRID) [PMID 22863883]; IARS1 (BioGRID) [PMID 35831314]; JUN (BIND) [PMID 15546613]; KRT18 (BioGRID) [PMID 35831314]; LACRT (BioGRID) [PMID 33961781]; LARS1 (BioGRID) [PMID 35831314]; LHX4 (IntAct/BioGRID) [PMID 32296183]; LINC01554 (BioGRID) [PMID 30809309]; LOXL2 (BioGRID) [PMID 31409639]; LRRC59 (BioGRID) [PMID 34079125].
ERO1A interacts with LRRK2 (IntAct) [PMID 31046837]; LRSAM1 (BioGRID) [PMID 22863883]; LTF (BioGRID) [PMID 33961781]; LYN (BioGRID) [PMID 23503679]; MAP1LC3B (BioGRID) [PMID 33545068]; MAT2A (BioGRID) [PMID 35831314]; MAT2B (BioGRID) [PMID 35831314]; MAX (BIND) [PMID 12808131]; MPO (BioGRID) [PMID 33961781]; MSN (BioGRID) [PMID 35831314]; MYC (BIND) [PMID 12808131]; NIBAN2 (BioGRID) [PMID 35831314]; NTRK1 (BioGRID) [PMID 25921289]; NUP50 (BioGRID) [PMID 35831314]; OGT (BioGRID) [PMID 32994395]; P3H1 (BioGRID) [PMID 22863883]; P4HB (IntAct/BioGRID/HPRD) [PMID 10970843, 11707400, 11847130, 20802462, 26344197]; PAK2 (BioGRID) [PMID 35831314]; PDIA2 (BioGRID) [PMID 10970843, 20802462, 25258311]; PDIA3 (IntAct/BioGRID/HPRD) [PMID 17170699, 20802462]; PDIA4 (IntAct/BioGRID) [PMID 20802462, 34079125]; PDILT (HPRD) [PMID 15475357]; PELI2 (BioGRID) [PMID 21988832]; PEPD (BioGRID) [PMID 35831314]; PER2 (BioGRID) [PMID 35122331].
ERO1A interacts with PLEKHA4 (BioGRID) [PMID 31091453]; PLS3 (BioGRID) [PMID 35831314]; PMAIP1 (BioGRID) [PMID 32913203]; PPME1 (BioGRID) [PMID 22863883]; PRKAR1A (BioGRID) [PMID 35831314]; PRKN (BioGRID) [PMID 35256949, 35509820]; PRNP (BioGRID) [PMID 36543142]; PSMB7 (BioGRID) [PMID 35831314]; PTPRO (BioGRID) [PMID 28675297]; QARS1 (BioGRID) [PMID 35831314]; RBL2 (BIND) [PMID 15525513]; RBMX (BioGRID) [PMID 36316968]; RHOU (BioGRID) [PMID 26598620]; RIGI (BioGRID) [PMID 32513696]; RIPK4 (IntAct/BioGRID) [PMID 32707033]; RNH1 (BioGRID) [PMID 22863883]; SEC61B (BioGRID) [PMID 34079125]; SMYD3 (BIND) [PMID 15235609]; SPEG (HPRD) [PMID 11847130]; SRF (BIND) [PMID 15610731]; SYNE3 (BioGRID) [PMID 34079125]; TAF1 (BIND) [PMID 12808131]; TANK (IntAct/BioGRID) [PMID 30561431]; TCTN1 (IntAct/BioGRID) [PMID 26638075]; TCTN3 (IntAct/BioGRID) [PMID 26638075].
ERO1A interacts with TFRC (BioGRID) [PMID 34709727]; TGOLN2 (BioGRID) [PMID 35696571]; TIFAB (IntAct) [PMID 32101751]; TMEM106B (BioGRID) [PMID 33545068]; TMEM192 (BioGRID) [PMID 33545068]; TNIK (IntAct/BioGRID) [PMID 30021884]; TRAF2 (BioGRID) [PMID 35831314]; TRIM67 (BioGRID) [PMID 36215168]; TUFM (BioGRID) [PMID 35831314]; VAPA (BioGRID) [PMID 34079125]; VAT1 (BioGRID) [PMID 35831314]; VIRMA (BioGRID) [PMID 29507755]; WDR4 (BioGRID) [PMID 22863883]; YWHAZ (BioGRID) [PMID 35831314]; ZDHHC5 (IntAct) [PMID 31402609]; ZRANB1 (BioGRID) [PMID 35944360].